# Prostate Cancer, Somatic

Organism: Rattus norvegicus
Source: Rat Genome Database disease ontology annotations
Evidence codes: ISO sequence orthology

Tumors or cancer of the prostate caused by somatic mutations.

Genes annotated directly (5):
- Ar (androgen receptor): ISO from ClinVar PMID:11888926
- Chek2 (checkpoint kinase 2): ISO from ClinVar PMID:12533788
- Klf6 (KLF transcription factor 6): ISO from ClinVar
- Mad1l1 (mitotic arrest deficient 1 like 1): ISO from ClinVar PMID:25741868
- Pten (phosphatase and tensin homolog): ISO from ClinVar PMID:10468583

Identifier: DOID:9000466
Parent terms: is a prostate cancer
